mannose-1-phosphate guanylyltransferase (GTP) activity (GO:0004475)
Homo sapiens, miEAA, GO Annotations indirect mature

microRNAs (12):
- hsa-miR-1247-3p
- hsa-miR-148b-3p
- hsa-miR-193b-3p
- hsa-miR-328-3p
- hsa-miR-34b-3p
- hsa-miR-3614-5p
- hsa-miR-4422
- hsa-miR-4722-5p
- hsa-miR-4768-3p
- hsa-miR-6165
- hsa-miR-6500-3p
- hsa-miR-6835-3p
